Therapeutic Target Database, literature-reported target

Drugs by highest clinical status
Investigative: Cyclopropyl (inhibitor); Trifluoroethanol (inhibitor); Cyclobutyl (inhibitor); 3,5-dichlorosalicylic acid (inhibitor); 2'-Monophosphoadenosine 5'-Diphosphoribose (inhibitor); Nicotinamide-Adenine-Dinucleotide (inhibitor)

Function: May be a critical enzyme in the fermentative pathway. This enzyme has two NAD(+)-dependent activities: ADH and ACDH.
Class: CH-OH donor oxidoreductase
Synonyms: Aldehydealcohol dehydrogenase 2; Aldehyde-alcohol dehydrogenase 2; Alcohol dehydrogenase; ADH; ACDH
Gene: Entamo ADH2
Target: Entamoeba Alcohol dehydrogenase 2 (Entamo ADH2)
